# RIVR

Organism: Caenorhabditis elegans
Source: WormBase anatomy annotations

Ring interneuron

Genes expressed here (28):
- knl-1 (Outer kinetochore KNL1 complex subunit knl-1): WBPaper00066835
- ceh-1 (Homeobox protein ceh-1): WBPaper00060123; WBPaper00060815
- unc-47 (Vesicular GABA transporter): WBPaper00050266
- zig-5 (Zwei Ig domain protein zig-5): WBPaper00005064
- npr-4 (G-protein coupled receptors family 1 profile domain-containing protein): WBPaper00033064
- cam-1 (Tyrosine-protein kinase receptor cam-1): WBPaper00003851 | enriched, WBPaper00061340
- ceh-48 (One cut domain family member): WBPaper00060123 | enriched, WBPaper00061340
- tab-1 (Homeobox domain-containing protein): WBPaper00023035; WBPaper00060815
- odr-2 (Homolog of Odr-2 (Two);Protein quiver;Protein sleepless): WBPaper00004498 | enriched, WBPaper00061340
- ser-2 (G-protein coupled receptors family 1 profile domain-containing protein;Tyramine receptor Ser-2): WBPaper00060815 | enriched, WBPaper00061340
- lgc-38 (Gamma-aminobutyric acid receptor subunit beta): WBPaper00050266
- zag-1 (Zinc finger E-box-binding homeobox protein zag-1): WBPaper00055360; WBPaper00060123 | enriched, WBPaper00061340
- zfh-2 (Zinc Finger and Homeobox;Zinc finger homeobox protein 4;Zinc finger protein): WBPaper00060123 | enriched, WBPaper00061340
- unc-7 (Innexin;Innexin unc-7): WBPaper00034741
- unc-103 (Cyclic nucleotide-binding domain-containing protein;Potassium voltage-gated channel unc-103): WBPaper00027020
- ckr-1 (G-protein coupled receptors family 1 profile domain-containing protein): WBPaper00062141
- vem-1 (Protein vem-1): WBPaper00024484
- daf-14 (Smad-related protein daf-14): uncertain, WBPaper00003883
- ceh-44 (Homeobox protein cut-like ceh-44): WBPaper00060123 | enriched, WBPaper00061340
- unc-8 (Degenerin unc-8): WBPaper00060815 | enriched, WBPaper00061340
- unc-42 (Homeobox protein unc-42): WBPaper00003555; WBPaper00049020; WBPaper00060123; 2 more
- ceh-9 (Homeobox protein ceh-9): WBPaper00060123; WBPaper00060815
- ndc-80 (Kinetochore protein ndc-80): WBPaper00066835
- flp-22 (SPSAKWMRF-amide 3): WBPaper00024197
- lin-41 (Protein lin-41): WBPaper00061922
- npr-1 (Neuropeptide receptor npr-1): WBPaper00005512
- lim-4 (LIM/homeobox protein lim-4): WBPaper00003593; WBPaper00060123; WBPaper00060815 | enriched, WBPaper00061340
- lad-2 (Ig-like domain-containing protein;Neuroglian): WBPaper00060815 | enriched, WBPaper00061340

Genes expressed here: WBPaper00049020 (4):
ace-3 ace-4 cho-1 unc-17

Genes expressed here: WBPaper00060123 (12):
- ceh-100 (Homeobox domain-containing protein)
- ceh-21 (Homeobox protein ceh-21)
- ceh-30 (Homeobox protein ceh-30)
- ceh-38 (Homeobox protein ceh-38;One cut domain family member)
- ceh-39 (Homeobox protein ceh-39)
- ceh-41 (Homeobox domain-containing protein)
- ceh-58 (Homeobox domain-containing protein)
- ceh-74 (Homeobox domain-containing protein)
- ceh-82 (Homeobox domain-containing protein)
- ceh-88 (Homeobox domain-containing protein)
- ceh-89 (Homeodomain-only protein)
- vab-3 (Paired box protein 6 homolog)

Genes expressed here: WBPaper00060815 (7):
- acr-2 (Acetylcholine receptor subunit beta-type acr-2)
- dop-3 (Dopamine receptor 3)
- dop-6 (G-protein coupled receptors family 1 profile domain-containing protein)
- eat-4 (Major facilitator superfamily (MFS) profile domain-containing protein;putative vesicular glutamate transporter eat-4)
- flp-13 (SPSAVPLIRF-amide)
- pdf-1 (Pigment dispersing factor homolog pdf-1)
- srab-20 (Serpentine Receptor, class AB (Class A-like))

Genes expressed here: enriched, WBPaper00061340 (290):
acly-2, acr-12, acy-1, aho-3, angl-1, apt-9, arrd-15, arrd-17, asp-4, ast-1, B0207.2, B0563.6, ben-1, best-22, bris-1, btbz-2, C01H6.3, C06G3.3, C13F10.1, C15B12.2, C17H12.10, C17H12.5, C18G1.1, C24D10.49, C29H12.6,
C31H5.5, C40A11.7, C42D4.18, C46F11.6, C49A9.4, C55C3.8, cah-6, cal-4, calf-1, ccdc-149, cdh-1, cdka-1, ceh-24, ceh-5, ceh-75, ceh-87, cest-19, cla-1, clc-3, cnd-1, cnx-1, cpd-2, cpg-2, cutl-23, cutl-26,
cysl-1, D2023.3, dhs-17, dlc-2, E01A2.8, E01G6.2, eat-16, efn-2, egg-4, egg-5, egl-21, eva-1, exp-2, F09B9.5, F10E7.9, F13E9.11, F15G9.1, F16F9.1, F17A9.5, F20B6.4, F28E10.4, F31D4.8, F32B4.5, F32B5.1, F32B5.2,
F32H5.3, F33D11.16, F33G12.6, F35C11.2, F36H1.11, F36H1.3, F38B2.4, F39B2.3, F43C9.2, F45E1.1, F52B10.3, F52G3.1, F54E4.3, F54G2.1, F54G2.2, F55C10.5, F56F10.2, F57B7.2, F58A6.5, F58E6.11, F59B2.9, F59F5.5, far-1, fbxa-167, flcn-1,
flp-12, fmi-1, glb-3, gln-2, gpa-8, gpa-9, gpc-2, gpr-158, H01G02.3, hil-7, his-37, his-41, hlh-13, hlh-17, hot-5, igcm-4, iglr-1, ins-17, ins-6, inx-1, irk-1, jkk-1, jnk-1, K01A6.6, K01F9.2,
K02E10.5, K04E7.1, K08C9.5, K08E7.6, K09C8.9, K09F6.13, K10C8.4, kdin-1, klc-2, kri-1, lgc-46, lgc-57, lge-1, lin-2, lin-24, lrk-1, lron-10, lron-3, lron-5, lron-9, lst-4, M03C11.1, M176.5, mab-20, madd-4,
magu-2, magu-3, mans-2, max-1, mbl-1, mec-12, mec-2, mec-7, mfsd-6, mig-1, mig-13, mnr-1, mps-2, mpz-1, nanp-1, ncx-4, nep-21, nep-26, nhx-5, nlf-1, nlp-1, nlp-18, nlp-20, nlp-35, nlp-71,
nmtn-1, nrx-1, nssp-18, nssp-23, nssp-33, nssp-52, nssp-60, nssp-84, pct-1, pdfr-1, pfn-1, phac-1, pigk-1, pkc-1, pll-1, plst-1, pod-1, ptp-3, ptr-20, ptrg-1, R04B3.2, R12B2.3, R13H4.5, R13H4.6, R74.8,
rabi-1, rga-9, rhgf-1, ric-19, ric-3, ric-4, rig-3, rimb-1, rpm-1, saeg-1, sax-3, sbt-1, sdpn-1, sdz-16, sem-4, set-11, shw-1, slc-17.1, snn-1, snpn-1, somi-1, sox-2, sro-1, srt-62, sto-5,
sup-1, sup-9, syd-9, syg-1, T04F8.3, T05B4.13, T09B9.5, T10B5.4, T14B4.8, T27A10.2, tag-180, tag-68, tam-1, tba-1, tbc-18, tbc-7, tmem-132, tppp-1, tsp-7, twk-17, twk-29, twk-39, twk-48, twk-49, ubql-1,
uev-1, ugt-50, unc-10, unc-115, unc-13, unc-41, unc-69, unc-76, unc-79, unc-80, vhp-1, VM106R.1, W02C12.2, W05E10.2, W05H12.1, wht-5, Y105E8A.28, Y106G6G.2, Y17G7B.22, Y32H12A.6, Y38H6A.5, Y43F4A.1, Y47G6A.15, Y48G1C.13, Y51F10.4,
Y54E10BL.3, Y54G2A.18, Y54G2A.26, Y57G11C.22, Y73F8A.5, ZC487.1, ZK265.7, ZK287.1, ZK353.4, ZK418.11, ZK54.3, ZK742.6, ZK757.1, zmp-5, zyx-1

Identifier: WBbt:0005041
Parent terms: is a lateral ganglion right neuron; is a head neuron; is a RIV
